Organism: Schizosaccharomyces pombe
Source: Gene Ontology annotations
Aspect: biological process
Evidence codes: IBA biological aspect of ancestor; IC inferred by curator; IEA electronic annotation; IMP mutant phenotype; ISO sequence orthology; ISS sequence or structural similarity; NAS non-traceable author statement; TAS traceable author statement

Genes annotated directly (16):
- aim19 (protein aim19): involved in, NAS PMID:25157825
- cox10 (protoheme IX farnesyltransferase): involved in, IEA
- fxn1 (frataxin): involved in, ISO PMID:27026703
- hem1 (5-aminolevulinate synthase): involved in, IMP PMID:25733668; IBA; IEA
- hem12 (uroporphyrinogen decarboxylase Hem12): involved in, IBA
- hem13 (coproporphyrinogen III oxidase): involved in, IBA
- hem14 (protoporphyrinogen oxidase): involved in, IC
- hem15 (ferrochelatase Hem15): involved in, IEA; IBA
- hem2 (porphobilinogen synthase Hem2): involved in, ISS; IBA
- hem25 (glycine transporter Hem25): involved in, ISO
- hem3 (hydroxymethylbilane synthase): involved in, IBA
- mrs3 (mitochondrial iron ion transporter): involved in, IC
- SPOM_SPAC4G8.08 (mitochondrial iron ion transporter): involved in, IC
- SPOM_SPAP14E8.05C (uncharacterized protein): involved in, NAS PMID:25157825
- tsp0 (tspO-like protein): involved in, TAS PMID:36947867
- ymc1 (transporter Ymc1): involved in, ISO

Further genes annotated to more specific terms (4):
- etp1 (monooxygenase-ferredoxin fusion protein)
- hem4 (uroporphyrinogen-III synthase Ups)
- met1 (uroporphyrin methyltransferase)
- met8 (siroheme synthase)

GO term: heme biosynthetic process
The chemical reactions and pathways resulting in the formation of heme, any compound of iron complexed in a porphyrin (tetrapyrrole) ring, from less complex precursors.
Identifier: GO:0006783
Synonyms: haem biosynthesis; haem biosynthetic process; heme anabolism; heme biosynthesis; heme formation; heme synthesis
Parent terms: is a porphyrin-containing compound biosynthetic process; is a heme metabolic process; is a pigment biosynthetic process
Child terms with annotated genes: heme A biosynthetic process (2); heme B biosynthetic process (2); siroheme biosynthetic process (2)
